Gene set: nuclear inclusion body
Species: Homo sapiens
Database: Harmonizome dataset GO Cellular Component Annotations 2015
Description: An intranuclear focus at which aggregated proteins have been sequestered. (Gene Ontology, GO_0042405)
Link: http://amigo.geneontology.org/amigo/term/GO:0042405
Set type: cellular component

Genes (10):
- STUB1 (STIP1 homology and U-box containing protein 1)
- NBN (nibrin)
- ATXN1 (ataxin 1)
- NXF1 (nuclear RNA export factor 1)
- ATXN3 (ataxin 3)
- NUP153 (nucleoporin 153)
- NUP98 (nucleoporin 98 and 96 precursor)
- RANBP2 (RAN binding protein 2)
- TPR (translocated promoter region, nuclear basket protein)
- ATXN3L (ataxin 3 like)
